# MKI67IP

Organism: Homo sapiens
Source: Enrichr library BioPlex 2017
Set type: proteins that physically interact with the named protein or belong to its complex
Resource: http://bioplex.hms.harvard.edu/

Genes (58):
- RPS3A (ribosomal protein S3A)
- RPF2 (ribosome production factor 2 homolog)
- DNTTIP2 (deoxynucleotidyltransferase terminal interacting protein 2)
- DDX24 (DEAD-box helicase 24)
- ZNF48 (zinc finger protein 48)
- PUM3 (pumilio RNA binding family member 3)
- RPF1 (ribosome production factor 1 homolog)
- DDX21 (DExD-box helicase 21)
- ZCCHC3 (zinc finger CCHC-type containing 3)
- ZC3HAV1 (zinc finger CCCH-type containing, antiviral 1)
- SRRM1 (serine and arginine repetitive matrix 1)
- WDR12 (WD repeat domain 12)
- NOC4L (nucleolar complex associated 4 homolog)
- BUD13 (BUD13 spliceosome associated protein)
- DDX31 (DEAD-box helicase 31)
- ZCRB1 (zinc finger CCHC-type and RNA binding motif containing 1)
- TAF1B (TATA-box binding protein associated factor, RNA polymerase I subunit B)
- NCBP3 (nuclear cap binding subunit 3)
- RRP8 (ribosomal RNA processing 8)
- TOPORS (TOP1 binding arginine/serine rich protein, E3 ubiquitin ligase)
- RRS1 (regulator of ribosome synthesis 1)
- ZCCHC9 (zinc finger CCHC-type containing 9)
- LARP1B (La ribonucleoprotein 1B)
- DGCR8 (DGCR8 microprocessor complex subunit)
- ZNF574 (zinc finger protein 574)
- GTPBP4 (GTP binding protein 4)
- ARGLU1 (arginine and glutamate rich 1)
- ZNF70 (zinc finger protein 70)
- STAU2 (staufen double-stranded RNA binding protein 2)
- SPTY2D1 (SPT2 chromatin protein domain containing 1)
- SRP68 (signal recognition particle 68)
- ZNF689 (zinc finger protein 689)
- RBM19 (RNA binding motif protein 19)
- BRIX1 (biogenesis of ribosomes BRX1)
- ZNF770 (zinc finger protein 770)
- CENPI (centromere protein I)
- PPAN-P2RY11 (PPAN-P2RY11 readthrough)
- POP1 (POP1 ribonuclease P/MRP subunit)
- YBX2 (Y-box binding protein 2)
- RPS8 (ribosomal protein S8)
- CENPC (centromere protein C)
- RBM28 (RNA binding motif protein 28)
- MRPL48 (mitochondrial ribosomal protein L48)
- SREK1 (splicing regulatory glutamic acid and lysine rich protein 1)
- LARP1 (La ribonucleoprotein 1, translational regulator)
- UPF1 (UPF1 RNA helicase and ATPase)
- BBX (BBX high mobility group box domain containing)
- ZNF7 (zinc finger protein 7)
- PRR3 (proline rich 3)
- RPL7L1 (ribosomal protein L7 like 1)
- CENPN (centromere protein N)
- DDX54 (DEAD-box helicase 54)
- RBM34 (RNA binding motif protein 34)
- SCAF1 (SR-related CTD associated factor 1)
- RPL26L1 (ribosomal protein L26 like 1)
- RRP12 (ribosomal RNA processing 12 homolog)
- NLE1 (notchless homolog 1)
- GNL2 (G protein nucleolar 2)
